# stereocilium base

Organism: Canis lupus familiaris
Source: Gene Ontology annotations
Aspect: cellular component
Evidence codes: IBA biological aspect of ancestor; IEA electronic annotation

The tapered base of the stereocilium adjacent to where it joins the hair cell body. This region contains a rootlet comprised of bundled actin filaments which spans the joint and stabilizes the stereocilium.

Genes annotated directly (4):
- GRXCR2 (glutaredoxin and cysteine rich domain containing 2): is active in, IBA | located in, IEA
- MYO7A (myosin VIIA): located in, IEA
- PJVK (pejvakin): located in, IEA
- TPRN (taperin): is active in, IBA | located in, IEA

Identifier: GO:0120044
Synonyms: stereocilium taper
Parent terms: is a cellular anatomical structure; part of stereocilium
